Organism: Homo sapiens
Source: Alliance of Genome Resources disease annotations
Evidence codes: IAGP association of genotype and phenotype; IEA electronic annotation

Associated genes (1):
- LDLRAP1 (low density lipoprotein receptor adaptor protein 1): implicated via orthology, IEA based on Ldlrap1 (Mmu) | implicated, IAGP

Disease: autosomal recessive hypercholesterolemia
A familial hypercholesterolemia that is characterized by very high levels of low-density lipoprotein (LDL) cholesterol (usually above 400 mg/dl) and increased risk of premature atherosclerotic cardiovascular disease, and has material basis in autosomal recessive homozygous mutation in the low density lipoprotein receptor adaptor protein 1 gene (LDLRAP1) on chromosome 1p36.
Identifier: DOID:0090105
Synonyms: ARH; ARH1; ARH2; autosomal recessive hypercholesterolemia 1; autosomal recessive hypercholesterolemia 2; familial autosomal recessive hypercholesterolemia
Parent terms: is a familial hypercholesterolemia
